MCM4 (Homo sapiens): relations recorded in curated interaction databases

MCM4 interacts with ACBD3 (BioGRID) [PMID 35831314]; ACTR1A (BioGRID) [PMID 35831314]; ACTR1B (BioGRID) [PMID 35831314]; ADARB1 (BioGRID) [PMID 32433965]; ANK3 (IntAct/BioGRID) [PMID 27173435]; ANLN (BioGRID) [PMID 31586073]; APEX1 (IntAct) [PMID 20808282]; ARHGAP24 (BioGRID) [PMID 36168627]; ARMC5 (BioGRID) [PMID 35687106]; ASF1A (IntAct/BioGRID) [PMID 22407294, 28514442, 33961781]; ASF1B (IntAct/BioGRID) [PMID 26527279, 28514442, 33961781]; ATG2B (IntAct/BioGRID) [PMID 27173435]; ATRX (BioGRID) [PMID 34162889]; BAP1 (BioGRID) [PMID 35446349]; BCL6 (BioGRID) [PMID 35008187]; BCR (IntAct/BioGRID) [PMID 27173435]; BIRC3 (BioGRID) [PMID 30948266]; BRCA1 (BioGRID) [PMID 26831064]; BRD2 (IntAct) [PMID 21179020]; BRD4 (BioGRID) [PMID 32416067]; C1QBP (BioGRID) [PMID 35831314]; C9orf78 (BioGRID) [PMID 35241646]; CAP1 (BioGRID) [PMID 22863883]; CAP2 (BioGRID) [PMID 22863883]; CAPZB (BioGRID) [PMID 35271311].
MCM4 interacts with CCDC8 (BioGRID) [PMID 24711643]; CCNA1 (BIND/IntAct/BioGRID/HPRD) [PMID 15232106, 16519687]; CCNF (BioGRID) [PMID 36114006]; CD274 (BioGRID) [PMID 36376293]; CDC34 (BioGRID) [PMID 29564676]; CDC45 (DIP/BioGRID) [PMID 16902406, 21149733, 23364835]; CDC5L (BIND/IntAct/BioGRID/HPRD) [PMID 15232106]; CDC7 (BioGRID) [PMID 10846177, 12614612, 22540012]; CDK1 (BioGRID/HPRD) [PMID 9642275, 16519687]; CDK11A (IntAct/BioGRID) [PMID 27173435]; CDK19 (IntAct/BioGRID) [PMID 32707033]; CDK2 (BioGRID/HPRD) [PMID 10748114, 16519687]; CDT1 (BioGRID) [PMID 18162579]; CENPA (IntAct/BioGRID) [PMID 28514442]; CFTR (IntAct/BioGRID) [PMID 26618866, 36012204]; CHD4 (BioGRID) [PMID 35831314]; CHEK1 (BioGRID) [PMID 25049228]; CIT (BioGRID) [PMID 31586073]; CLEC16A (BioGRID) [PMID 36538041]; CLUH (BioGRID) [PMID 22863883]; COPA (BioGRID) [PMID 35831314]; COPB2 (BioGRID) [PMID 35831314]; COPS5 (BioGRID) [PMID 31950832]; COPZ1 (BioGRID) [PMID 35831314]; CRY1 (BioGRID) [PMID 25756610].
MCM4 interacts with CRY2 (BioGRID) [PMID 25756610]; CUL3 (IntAct/BioGRID) [PMID 26949739, 35563538]; CXCR6 (BioGRID) [PMID 35831314]; DBF4 (BioGRID) [PMID 10846177, 12614612, 22540012]; DBNL (BioGRID) [PMID 35831314]; DCTN1 (BioGRID) [PMID 35831314]; DCTN2 (BioGRID) [PMID 22939629]; DCTN4 (BioGRID) [PMID 35831314]; DDR1 (BioGRID) [PMID 21398698]; DDX23 (BioGRID) [PMID 35831314]; DLD (IntAct/BioGRID) [PMID 29128334]; DNAJC9 (BioGRID) [PMID 35271311]; DONSON (BioGRID) [PMID 28191891]; DUSP19 (BioGRID) [PMID 28675297]; DUSP22 (BioGRID) [PMID 28675297]; DUSP23 (BioGRID) [PMID 28675297]; DUSP28 (BioGRID) [PMID 28675297]; E2F3 (BioGRID) [PMID 22157815]; EEF1A1 (IntAct) [PMID 20808282]; EEF2 (IntAct) [PMID 20808282]; EFTUD2 (BioGRID) [PMID 28515276]; EGFR (IntAct/BioGRID) [PMID 24780295]; EGLN3 (BioGRID) [PMID 26972000]; EIF3B (BioGRID) [PMID 22863883]; ELAVL1 (BioGRID) [PMID 19322201].
MCM4 interacts with ELP1 (BioGRID) [PMID 35831314]; EMD (BioGRID) [PMID 17620012]; EP300 (IntAct/BioGRID) [PMID 20808282, 30110629, 33742100]; EPS15L1 (IntAct/BioGRID) [PMID 27173435]; ESCO2 (BioGRID) [PMID 30100344]; ESR1 (BioGRID) [PMID 23403292]; EZH2 (BioGRID) [PMID 36517590]; FANCD2 (BioGRID) [PMID 23993743, 24658369]; FBXO46 (BioGRID) [PMID 23658844]; FBXW11 (BioGRID) [PMID 25515538]; FBXW4 (BioGRID) [PMID 23658844]; FKBP4 (BioGRID) [PMID 22863883]; FKBP5 (IntAct/BioGRID) [PMID 25036637, 35271311]; FNDC3A (BioGRID) [PMID 32963011]; FOXA3 (IntAct/BioGRID) [PMID 25609649]; G3BP1 (BioGRID) [PMID 26777405]; GANAB (BioGRID) [PMID 35831314]; GAPVD1 (IntAct/BioGRID) [PMID 27173435]; GINS4 (BioGRID) [PMID 34195792]; GSTK1 (IntAct) [PMID 17353931]; GTF3C2 (IntAct/BioGRID) [PMID 27173435]; GTF3C4 (IntAct/BioGRID) [PMID 27173435]; H1-0 (BioGRID) [PMID 35271311]; H1-1 (BioGRID) [PMID 35831314]; H2AC18 (BioGRID) [PMID 33961781].
MCM4 interacts with H2AC19 (BioGRID) [PMID 33961781]; H2AC4 (BioGRID) [PMID 27248496, 33961781]; H2AC8 (BioGRID) [PMID 27248496, 33961781]; H2AX (IntAct/BioGRID) [PMID 28514442, 33961781]; H2BC1 (IntAct/BioGRID) [PMID 26186194, 28514442, 33961781]; H2BC10 (BioGRID) [PMID 33961781]; H2BC21 (BioGRID) [PMID 35271311]; H2BC3 (BioGRID) [PMID 27248496]; H2BC4 (BioGRID) [PMID 33961781]; H2BC6 (BioGRID) [PMID 33961781]; H2BC7 (BioGRID) [PMID 33961781]; H2BC8 (BioGRID) [PMID 33961781]; H3-3A (BioGRID) [PMID 33961781]; H3-3B (BioGRID) [PMID 33961781]; H3-4 (HPRD) [PMID 8798650]; H3C1 (IntAct/BioGRID) [PMID 21179020, 26527279, 28514442, 33961781]; H3C10 (IntAct/BioGRID) [PMID 21179020, 26527279, 28514442, 33961781]; H3C11 (IntAct/BioGRID) [PMID 21179020, 26527279, 28514442, 33961781]; H3C12 (IntAct/BioGRID) [PMID 21179020, 26527279, 28514442, 33961781]; H3C2 (IntAct/BioGRID) [PMID 21179020, 26527279, 28514442, 33961781]; H3C3 (IntAct/BioGRID) [PMID 21179020, 26527279, 28514442, 33961781]; H3C4 (IntAct/BioGRID) [PMID 21179020, 26527279, 28514442, 33961781]; H3C6 (IntAct/BioGRID) [PMID 21179020, 26527279, 28514442, 33961781]; H3C7 (IntAct/BioGRID) [PMID 21179020, 26527279, 28514442, 33961781]; H3C8 (IntAct/BioGRID) [PMID 21179020, 26527279, 28514442, 33961781].
MCM4 interacts with H4C1 (IntAct/BioGRID) [PMID 19862764, 27248496, 28514442, 33961781]; H4C11 (IntAct/BioGRID) [PMID 19862764, 27248496, 28514442, 33961781]; H4C12 (IntAct/BioGRID) [PMID 19862764, 27248496, 28514442, 33961781]; H4C13 (IntAct/BioGRID) [PMID 19862764, 27248496, 28514442, 33961781]; H4C14 (IntAct/BioGRID) [PMID 19862764, 27248496, 28514442, 33961781]; H4C15 (IntAct/BioGRID) [PMID 19862764, 27248496, 28514442, 33961781]; H4C16 (IntAct/BioGRID) [PMID 19862764, 27248496, 28514442, 33961781]; H4C2 (IntAct/BioGRID) [PMID 19862764, 27248496, 28514442, 33961781]; H4C3 (IntAct/BioGRID) [PMID 19862764, 27248496, 28514442, 33961781]; H4C4 (IntAct/BioGRID) [PMID 19862764, 27248496, 28514442, 33961781]; H4C5 (IntAct/BioGRID) [PMID 19862764, 27248496, 28514442, 33961781]; H4C6 (IntAct/BioGRID) [PMID 19862764, 27248496, 28514442, 33961781]; H4C8 (IntAct/BioGRID) [PMID 19862764, 27248496, 28514442, 33961781]; H4C9 (IntAct/BioGRID) [PMID 19862764, 27248496, 28514442, 33961781]; HAPSTR1 (BioGRID) [PMID 35776542]; HDAC1 (BioGRID) [PMID 35831314]; HDAC5 (BioGRID) [PMID 21081666]; HEXIM1 (BioGRID) [PMID 29845934]; HMGA1 (BioGRID) [PMID 35271311]; HMGN5 (BioGRID) [PMID 35271311]; HNRNPR (IntAct) [PMID 20808282]; HNRNPU (BioGRID) [PMID 35831314]; HOOK1 (BioGRID) [PMID 35831314]; HSD17B10 (IntAct/BioGRID) [PMID 29128334]; HSF1 (IntAct/BioGRID) [PMID 27173435].
MCM4 interacts with HSP90B1 (BioGRID) [PMID 35831314]; HSPA1A (IntAct) [PMID 20808282]; HSPA1B (IntAct) [PMID 20808282]; HSPA8 (BioGRID) [PMID 27684187]; HTRA4 (IntAct/BioGRID) [PMID 31470122]; HUWE1 (BioGRID) [PMID 25147182]; IFI16 (IntAct/BioGRID) [PMID 25665578]; ILF2 (IntAct/BioGRID) [PMID 20808282]; ILF3 (IntAct) [PMID 20808282]; ING5 (BioGRID) [PMID 16387653, 33961781]; INPPL1 (BioGRID) [PMID 26344197]; IRAK1 (IntAct/BioGRID) [PMID 32707033]; ITGA4 (BioGRID) [PMID 22623428]; IVNS1ABP (IntAct/BioGRID) [PMID 27173435]; KDM4A (IntAct) [PMID 23871696]; KIF14 (BioGRID) [PMID 31586073]; KIF20A (BioGRID) [PMID 31586073]; KPNA2 (BioGRID) [PMID 35831314]; KPNA3 (BioGRID) [PMID 22863883]; KPNA4 (BioGRID) [PMID 26344197]; L3MBTL1 (IntAct/DIP/BioGRID) [PMID 21149733, 28514442]; LIG4 (BioGRID) [PMID 22990118]; LIN28A (IntAct) [PMID 34816099]; LMNA (BioGRID) [PMID 35831314]; LMNB1 (BioGRID) [PMID 35831314].
MCM4 interacts with MACROH2A2 (IntAct/BioGRID) [PMID 28514442]; MAP1B (BioGRID) [PMID 35777956]; MAP2K1 (IntAct/BioGRID) [PMID 31980649]; MAPK6 (IntAct/BioGRID) [PMID 26972000]; MAPRE2 (BioGRID) [PMID 26344197]; MATR3 (BioGRID) [PMID 35831314]; MBD3 (BioGRID) [PMID 35831314]; MCC (IntAct) [PMID 17353931]; MCM10 (IntAct/BioGRID) [PMID 26186194, 28514442, 33961781]; MCM2 (IntAct/DIP/BioGRID/HPRD) [PMID 8798650, 10567526, 12614612, 12694531, 16899510, 16902406 and 11 more]; MCM3 (IntAct/DIP/BioGRID/HPRD) [PMID 8798650, 12614612, 16899510, 16902406, 20808282, 21149733 and 8 more]; MCM5 (IntAct/DIP/BioGRID/HPRD) [PMID 8798650, 11248027, 16899510, 16902406, 20808282, 21149733 and 5 more]; MCM6 (BIND/IntAct/DIP/BioGRID/HPRD) [PMID 8798650, 12207017, 12364596, 12614612, 12694531, 15236977 and 12 more]; MCM7 (BIND/IntAct/DIP/BioGRID/HPRD) [PMID 8798650, 9099751, 10748114, 12207017, 12364596, 12694531 and 15 more]; MCM8 (BioGRID/HPRD) [PMID 12771218]; MCMBP (IntAct/BioGRID) [PMID 17296731, 22540012, 24299456, 25036637, 35831314]; METTL14 (BioGRID) [PMID 36597993]; MIF (BioGRID) [PMID 35271311]; MMS22L (BioGRID) [PMID 21055985]; MOB3C (BioGRID) [PMID 37536630]; MORF4L1 (IntAct) [PMID 20808282]; MORF4L2 (IntAct) [PMID 20808282]; MOV10 (BioGRID) [PMID 22658674]; MRE11 (IntAct) [PMID 20808282]; MYC (IntAct/BioGRID) [PMID 21150319, 29467282, 30415952, 36424410].
MCM4 interacts with MYLK4 (IntAct/BioGRID) [PMID 32707033]; NAA40 (BioGRID) [PMID 33916271]; NACA (BioGRID) [PMID 35831314]; NCAPD2 (BioGRID) [PMID 35831314]; NCAPH (BioGRID) [PMID 35831314]; NCKAP1 (BioGRID) [PMID 22863883]; NECAP1 (BioGRID) [PMID 35271311]; NEDD8 (IntAct) [PMID 18274552]; NEK4 (IntAct/BioGRID) [PMID 25798074]; NEMF (BioGRID) [PMID 35831314]; NMI (BioGRID) [PMID 35831314]; NR2C2 (BioGRID) [PMID 30463901]; NTRK1 (BioGRID) [PMID 25921289]; NUCKS1 (BioGRID) [PMID 35271311]; NUMA1 (BioGRID) [PMID 35271311]; NUP153 (IntAct/BioGRID) [PMID 26496610]; NXF1 (BioGRID) [PMID 22658674]; ORC1 (BioGRID) [PMID 12614612]; ORC2 (IntAct/BioGRID/HPRD) [PMID 12364596, 12614612, 20808282]; ORC3 (BioGRID) [PMID 12614612]; ORC4 (BioGRID) [PMID 12614612]; ORC5 (BioGRID) [PMID 12614612]; ORC6 (BIND/IntAct/BioGRID/HPRD) [PMID 12614612, 15232106]; PAK6 (IntAct/BioGRID) [PMID 32707033]; PARP1 (BioGRID) [PMID 34079125, 35271311].
MCM4 interacts with PCNA (DIP/BioGRID) [PMID 21149733, 24958773]; PHB1 (BioGRID) [PMID 27025967]; PINK1 (BioGRID) [PMID 31300519]; PLCH1 (BioGRID) [PMID 35831314]; PLEKHA4 (BioGRID) [PMID 31091453]; PLK1 (IntAct/BioGRID) [PMID 15654075, 27173435, 31730000]; POLK (BioGRID) [PMID 24038355]; PPP4R2 (IntAct/BioGRID) [PMID 27173435]; PPP4R3A (IntAct/BioGRID) [PMID 27173435]; PRC1 (BioGRID) [PMID 31586073]; PRKDC (IntAct) [PMID 20808282]; PRKN (BioGRID) [PMID 35256949, 35509820]; PRMT1 (BioGRID) [PMID 22863883]; PYCARD (IntAct/BioGRID) [PMID 24407287]; PYHIN1 (IntAct/BioGRID) [PMID 25665578]; RAD21 (BioGRID) [PMID 22145905, 26344197]; RAD50 (IntAct) [PMID 20808282]; RB1 (BioGRID) [PMID 35831314]; RBM39 (BioGRID) [PMID 28302793]; RECQL4 (BioGRID) [PMID 19696745, 29229926]; RELCH (IntAct/BioGRID) [PMID 27173435]; RICTOR (BioGRID) [PMID 35973513]; RIGI (BioGRID) [PMID 32513696]; RMC1 (IntAct/BioGRID) [PMID 33144569]; RNF126 (BioGRID) [PMID 26508657].
MCM4 interacts with RNF169 (IntAct) [PMID 21252943]; RPA1 (BioGRID) [PMID 12614612]; RPA2 (BioGRID) [PMID 12614612, 20679368]; RUVBL1 (IntAct) [PMID 20808282]; RUVBL2 (IntAct) [PMID 20808282]; SAFB (BioGRID) [PMID 26344197]; SAP130 (BioGRID) [PMID 35831314]; SBNO1 (IntAct/BioGRID) [PMID 27173435]; SCML2 (DIP) [PMID 26950370]; SENP3 (BioGRID) [PMID 26511642]; SF3A1 (IntAct/BioGRID) [PMID 22939629, 26344197, 27173435]; SF3A3 (BioGRID) [PMID 26344197]; SF3B1 (BioGRID) [PMID 26344197]; SF3B2 (BioGRID) [PMID 26344197, 35831314]; SIRT6 (BioGRID) [PMID 34244565]; SIRT7 (BioGRID) [PMID 22586326]; SLC4A1AP (BioGRID) [PMID 26344197]; SMC1A (IntAct/BioGRID) [PMID 27173435]; SMC2 (BioGRID) [PMID 35831314]; SMC3 (IntAct/BioGRID) [PMID 27173435]; SMC4 (BioGRID) [PMID 35831314]; SNRNP40 (BioGRID) [PMID 37689310]; SOD1 (IntAct/BioGRID) [PMID 29128334]; SOX4 (IntAct/BioGRID) [PMID 27173435]; SPAG9 (IntAct/BioGRID) [PMID 27173435].
MCM4 interacts with SPIN2B (BioGRID) [PMID 26186194]; SPRTN (BioGRID) [PMID 33567341]; SRPK1 (IntAct/BioGRID) [PMID 32707033]; SRPK2 (IntAct/BioGRID) [PMID 32707033]; SRRT (BioGRID) [PMID 35831314]; SSRP1 (IntAct/BioGRID/HPRD) [PMID 16902406, 21055985, 28514442, 33961781, 35271311]; STAU1 (BioGRID) [PMID 30948266]; STIP1 (BioGRID) [PMID 33239621]; STK4 (IntAct) [PMID 23386615]; SUMO2 (BioGRID) [PMID 32786267]; SUPT16H (IntAct/BioGRID/HPRD) [PMID 16902406]; SUZ12 (BioGRID) [PMID 27634302]; SYNCRIP (IntAct) [PMID 20808282]; TGFB1 (BioGRID) [PMID 27684187]; TIPARP (BioGRID) [PMID 35439318]; TJP2 (BioGRID) [PMID 35831314]; TLX2 (IntAct/BioGRID) [PMID 20211142]; TONSL (IntAct/BioGRID) [PMID 21055985, 21113133]; TOP1 (BioGRID) [PMID 35271311]; TP53 (BioGRID) [PMID 32807901]; TRAIP (BioGRID) [PMID 27462463]; TRDN (HPRD) [PMID 12614612]; TRIM14 (BioGRID) [PMID 29053956]; TRIM24 (BioGRID) [PMID 30479348]; TRIM25 (BioGRID) [PMID 29117863].
MCM4 interacts with TRIM28 (BioGRID) [PMID 29955894, 32068487]; TRIM33 (BioGRID) [PMID 36261009]; TRIM67 (BioGRID) [PMID 36215168]; TRIP10 (BioGRID) [PMID 26344197]; UBE2M (BioGRID) [PMID 28581483]; UBE3A (IntAct) [PMID 29426014]; UBQLN2 (BioGRID) [PMID 30442662]; UFL1 (BioGRID) [PMID 32807901]; UNKL (BioGRID) [PMID 32460013]; USP15 (IntAct/BioGRID) [PMID 27173435]; USP37 (BioGRID) [PMID 26299517]; USP53 (BioGRID) [PMID 35654790]; USP7 (IntAct/DIP/BioGRID) [PMID 19615732, 26950370]; VCAM1 (IntAct/BioGRID) [PMID 19738201, 22623428]; VIRMA (BioGRID) [PMID 29507755]; VPS50 (BioGRID) [PMID 35831314]; WDR76 (BioGRID) [PMID 27248496]; WEE1 (IntAct/BioGRID) [PMID 27173435]; ZBTB38 (BioGRID) [PMID 29490077]; ZDHHC5 (IntAct) [PMID 31402609]; ZNF451 (IntAct/DIP) [PMID 26524493]; ZRANB1 (BioGRID) [PMID 35944360]; ZRANB3 (IntAct) [PMID 22759634].
MCM4 is in a complex with BANF2 (CORUM) [PMID 17620012]; C1QBP (CORUM) [PMID 17620012]; EMD (CORUM) [PMID 17620012]; H1-1 (CORUM) [PMID 17620012]; H3C1 (CORUM) [PMID 17620012]; H3C10 (CORUM) [PMID 17620012]; H3C11 (CORUM) [PMID 17620012]; H3C12 (CORUM) [PMID 17620012]; H3C2 (CORUM) [PMID 17620012]; H3C3 (CORUM) [PMID 17620012]; H3C4 (CORUM) [PMID 17620012]; H3C6 (CORUM) [PMID 17620012]; H3C7 (CORUM) [PMID 17620012]; H3C8 (CORUM) [PMID 17620012]; HNRNPU (CORUM) [PMID 17620012]; LMNA (CORUM) [PMID 17620012]; LMNB1 (CORUM) [PMID 17620012]; MCM2 (IntAct/CORUM) [PMID 8798650, 9305914, 14681455, 15108800, 15928711, 17620012]; MCM3 (IntAct/CORUM) [PMID 8798650, 14681455, 15108800, 15928711]; MCM5 (IntAct/CORUM) [PMID 8798650, 14681455, 15108800, 15928711]; MCM6 (IntAct/CORUM) [PMID 8798650, 9305914, 14681455, 15108800, 15928711, 17620012]; MCM7 (IntAct/CORUM) [PMID 8798650, 9305914, 14681455, 15108800, 15928711]; NMI (CORUM) [PMID 17620012]; RB1 (CORUM) [PMID 17620012]; RBL2 (CORUM) [PMID 17620012].
MCM4 is in a complex with SAP130 (CORUM) [PMID 17620012].